# BICR78

Organism: Homo sapiens
Source: Harmonizome dataset Sanger Dependency Map Cancer Cell Line Proteomics
Set type: cell line
Association: gene-cell line associations by differential expression of genes across cell lines
Measurement: protein expression by mass spectrometry

cell line derived from Oral Cavity Carcinoma Tumour (Cell Model Passports, SIDM00501)

Higher abundance (98):
AAMDC, ABLIM1, AIM2, ALDH3A2, ANKHD1, APOLD1, ARHGEF40, ARL6IP6, ATP1B3, BRINP1, C1QBP, CACNA2D1, CAST, CAV1, CAV2, CHCHD6, CNNM3, CTNNA2, DDX51, DHRS7B, DSP, EPCAM, FANCI, GAR1, GLUD1,
GMIP, GNAQ, GNG10, GRIPAP1, HAUS6, HBB, HCCS, HMG20A, KNOP1, KRT1, KRT10, KRT14, KRT17, KRT4, KRT5, KRT80, LOC101927523, LOC646626, LRPPRC, MMS19, MPRIP, MRPL30, MRPL40, MRPS25, MRPS9,
MRRF, MYBBP1A, NDC1, NDUFAF1, NDUFB10, NDUFB6, NFS1, NHP2, NSMCE4A, NUP62, PIGO, PIK3R4, PWP2, RAI1, RALA, RALYL, RCC1, RPAP1, RPS15, RPUSD3, RRP12, SCAF11, SCD, SCO1, SERPINE1,
SF3A2, SLC29A1, SLC3A2, SLC6A16, SLC7A5, SLIRP, SMC6, SPECC1, STOML2, SUN5, TAF5, TBCE, TMEM11, TOM1L2, TRNT1, TYSND1, UBE2C, UQCRFS1, URB1, XPNPEP1, ZMYM2, ZNF106, ZNF148

Lower abundance (98):
ADH5 AKAP17A ALK ANKS1B AP2A2 ARHGEF2 BLOC1S1 BOD1L1 BRCA2 C1orf52 CAND1 CBL CCS CDK5RAP3 CENPF CERCAM CHD2 CNOT2 COMMD2 COPS5 COPS8 COPZ1 CRBN CWC22 DCPS
DNAJC2 DOCK7 DUSP3 EIF2D EIF3C ENSA EPN1 ETF1 EXOC3 GABARAPL2 GFPT1 GIT1 GNL1 GRWD1 GSPT1 HDDC2 HSPA13 INPP1 INTS6 KCTD5 LOC100131795 MAD2L1 MARS2 MBD1 MCM6
MCM7 MFF MIEN1 NAA50 NACC1 NMD3 NUSAP1 OSBP PABPC1 PAFAH1B1 PARVA PDCL PDE10A PPIL3 PRKAG1 PRPS1 PSMD6 RAB23 RANBP10 RIC8A RNASEH1 ROCK2 RXRB SHPK SIX1
SLC4A1AP SNX2 SNX3 STAT1 STMN2 TCEAL4 THOP1 TMEM106B TNPO1 TRIM72 TUB UBE2K UBE2L3 UBE3A UBL4A UBLCP1 USP19 YJU2 ZFC3H1 ZNF24 ZNF593 ZNF706 ZNHIT2

Link: https://cellmodelpassports.sanger.ac.uk/passports/SIDM00501
